Gene set: glucose6phosphate
Species: Homo sapiens
Database: Harmonizome dataset GeneRIF Biological Term Annotations
Set type: biological term
Association: gene-biological term associations from literature-supported statements describing functions of genes
Measurement: association by literature curation

Genes (19):
CD40LG CRYAB G6PC1 G6PD GAPDH GFPT1 GLA GPI GYS1 H6PD HBB HSD17B3 SLC37A1 SLC37A2 SLC37A4 SRSF3 TERT TP53 UGT1A1
